microRNA set: GO0060391 positive regulation of smad protein import into nucleus
Species: Mus musculus
Database: miEAA, miRWalk GO mature

microRNAs (18):
mmu-let-7b-5p, mmu-miR-106b-5p, mmu-miR-122-5p, mmu-miR-15a-5p, mmu-miR-17-5p, mmu-miR-18a-5p, mmu-miR-20a-5p, mmu-miR-23b-3p, mmu-miR-24-3p, mmu-miR-26a-5p, mmu-miR-27b-3p, mmu-miR-297a-5p, mmu-miR-301b-3p, mmu-miR-324-3p, mmu-miR-340-5p, mmu-miR-425-5p, mmu-miR-470-5p, mmu-miR-541-5p
